# Phenyl 4-aminosalicylate

Organism: Homo sapiens
Source: DSigDB
Evidence: approved drug, ChEMBL activity

Targets (1):
- CYP3A4 (cytochrome P450 family 3 subfamily A member 4): Potency 15848.9 nM
